Set: MP:0003084 abnormal skeletal muscle fiber morphology
Species: Mus musculus
Database: Enrichr library MGI Mammalian Phenotype 2017
Set type: genes associated with a phenotype

Genes (66):
- Acadvl (acyl-Coenzyme A dehydrogenase, very long chain)
- Acta1 (actin alpha 1, skeletal muscle)
- Adipoq (adiponectin, C1Q and collagen domain containing)
- Afg3l2 (AFG3-like AAA ATPase 2)
- Als2 (alsin Rho guanine nucleotide exchange factor)
- Ar (androgen receptor)
- Barx2 (BarH-like homeobox 2)
- Cacna1s (calcium channel, voltage-dependent, L type, alpha 1S subunit)
- Cacnb1 (calcium channel, voltage-dependent, beta 1 subunit)
- Capn3 (calpain 3)
- Casq1 (calsequestrin 1)
- Cav1 (caveolin 1, caveolae protein)
- Cav2 (caveolin 2)
- Cav3 (caveolin 3)
- Cfl2 (cofilin 2, muscle)
- Chkb (choline kinase beta)
- Chrne (cholinergic receptor, nicotinic, epsilon polypeptide)
- Chrng (cholinergic receptor, nicotinic, gamma polypeptide)
- Cisd2 (CDGSH iron sulfur domain 2)
- Col13a1 (collagen, type XIII, alpha 1)
- Csrp3 (cysteine and glycine-rich protein 3)
- Des (desmin)
- Dmd (dystrophin, muscular dystrophy)
- Dnm2 (dynamin 2)
- Dst (dystonin)
- Emd (emerin)
- Fbn1 (fibrillin 1)
- Flnc (filamin C, gamma)
- Fst (follistatin)
- Gaa (glucosidase, alpha, acid)
- H6pd (hexose-6-phosphate dehydrogenase (glucose 1-dehydrogenase))
- Hspg2 (perlecan (heparan sulfate proteoglycan 2))
- Ighmbp2 (immunoglobulin mu DNA binding protein 2)
- Il6 (interleukin 6)
- Ilf3 (interleukin enhancer binding factor 3)
- Lama2 (laminin, alpha 2)
- Large1 (LARGE xylosyl- and glucuronyltransferase 1)
- Lmo7 (LIM domain only 7)
- Lmod3 (leiomodin 3 (fetal))
- Mbnl1 (muscleblind like splicing regulator 1)
- Mbnl2 (muscleblind like splicing factor 2)
- Meg3 (maternally expressed 3)
- Mmp14 (matrix metallopeptidase 14 (membrane-inserted))
- Mstn (myostatin)
- Mtm1 (X-linked myotubular myopathy gene 1)
- Myh4 (myosin, heavy polypeptide 4, skeletal muscle)
- Ncoa3 (nuclear receptor coactivator 3)
- Neb (nebulin)
- Pfkm (phosphofructokinase, muscle)
- Plec (plectin)
- Pomgnt1 (protein O-linked mannose beta 1,2-N-acetylglucosaminyltransferase)
- Ppargc1a (peroxisome proliferative activated receptor, gamma, coactivator 1 alpha)
- RNR2
- Ryr1 (ryanodine receptor 1, skeletal muscle)
- Sacs (sacsin)
- Scn4a (sodium channel, voltage-gated, type IV, alpha)
- Sgca (sarcoglycan, alpha (dystrophin-associated glycoprotein))
- Ski (ski proto-oncogene)
- Sod2 (superoxide dismutase 2, mitochondrial)
- Stac3 (SH3 and cysteine rich domain 3)
- Syne1 (spectrin repeat containing, nuclear envelope 1)
- THUMPD3-AS1
- Trim32 (tripartite motif-containing 32)
- Trio (triple functional domain (PTPRF interacting))
- Vcp (valosin containing protein)
- Xk (X-linked Kx blood group antigen, Kell and VPS13A binding protein)
